Pathway: Homocarnosinosis
Species: Mus musculus
Database: SMPDB, Enrichment Map gene sets
Identifier: SMP0000385
Note: members projected from human orthologs

Genes (21):
- Abat (4-aminobutyrate aminotransferase)
- Cad (carbamoyl-phosphate synthetase 2, aspartate transcarbamylase, and dihydroorotase)
- Glul (glutamate-ammonia ligase)
- Got2 (glutamatic-oxaloacetic transaminase 2, mitochondrial)
- Gclc (glutamate-cysteine ligase, catalytic subunit)
- Qars1 (glutaminyl-tRNA synthetase 1)
- Gnpnat1 (glucosamine-phosphate N-acetyltransferase 1)
- Gfpt1 (glutamine fructose-6-phosphate transaminase 1)
- Gpt (glutamic pyruvic transaminase, soluble)
- Glud1 (glutamate dehydrogenase 1)
- Nagk (N-acetylglucosamine kinase)
- Cps1 (carbamoyl-phosphate synthetase 1)
- Aldh4a1 (aldehyde dehydrogenase 4 family, member A1)
- Gls2 (glutaminase 2 (liver, mitochondrial))
- Ppat (phosphoribosyl pyrophosphate amidotransferase)
- Gad1 (glutamate decarboxylase 1)
- Gsr (glutathione reductase)
- Gclm (glutamate-cysteine ligase, modifier subunit)
- Gss (glutathione synthetase)
- Ears2 (glutamyl-tRNA synthetase 2, mitochondrial)
- Gmps (guanine monophosphate synthetase)
